microRNA set: negative regulation of dendritic spine maintenance (GO:1902951)
Species: Homo sapiens
Database: miEAA, GO Annotations mature

microRNAs (1):
hsa-miR-30b-5p
